Organism: Homo sapiens
Source: Probes & Drugs

Targets (5):
- TP53 (tumor protein p53): biochemical pActivity 4.7
- LMNA (lamin A/C): biochemical pActivity 6.6
- MAPT (microtubule associated protein tau): biochemical pActivity 4.6
- TDP1 (tyrosyl-DNA phosphodiesterase 1): biochemical pActivity 4.65
- POLB (DNA polymerase beta): biochemical pActivity 4.7

Compound: PD229424
